microRNA set: multicellular organism development
Species: Homo sapiens
Database: miEAA, miRPathDB GO Biological process mature

microRNAs (115):
- hsa-miR-5003-5p
- hsa-miR-125a-5p
- hsa-miR-30a-3p
- hsa-miR-130b-3p
- hsa-miR-195-5p
- hsa-miR-200b-3p
- hsa-miR-6836-5p
- hsa-miR-21-5p
- hsa-miR-744-5p
- hsa-miR-135b-5p
- hsa-miR-133a-3p
- hsa-miR-423-5p
- hsa-miR-6777-5p
- hsa-miR-708-5p
- hsa-miR-6889-5p
- hsa-miR-124-3p
- hsa-miR-495-3p
- hsa-miR-326
- hsa-miR-96-5p
- hsa-miR-605-3p
- hsa-miR-335-5p
- hsa-miR-449a
- hsa-miR-128-3p
- hsa-miR-8089
- hsa-miR-144-3p
- hsa-miR-184
- hsa-miR-182-5p
- hsa-miR-125b-5p
- hsa-miR-200a-3p
- hsa-miR-27b-3p
- hsa-miR-126-3p
- hsa-miR-663a
- hsa-miR-34a-5p
- hsa-miR-224-5p
- hsa-miR-30c-5p
- hsa-miR-1-3p
- hsa-miR-34c-5p
- hsa-miR-145-5p
- hsa-miR-4678
- hsa-miR-494-3p
- hsa-miR-486-3p
- hsa-miR-203a-3p
- hsa-miR-127-3p
- hsa-miR-630
- hsa-miR-200c-3p
- hsa-miR-301b-3p
- hsa-miR-214-3p
- hsa-miR-135a-5p
- hsa-miR-6826-5p
- hsa-miR-429
- hsa-miR-196b-5p
- hsa-miR-140-5p
- hsa-miR-378a-3p
- hsa-miR-212-3p
- hsa-miR-128-1-5p
- hsa-miR-6132
- hsa-miR-9-5p
- hsa-miR-148a-3p
- hsa-miR-148b-3p
- hsa-miR-451a
- hsa-miR-320c
- hsa-miR-424-5p
- hsa-miR-141-3p
- hsa-miR-4691-5p
- hsa-miR-15b-5p
- hsa-miR-491-5p
- hsa-miR-196a-5p
- hsa-miR-18a-5p
- hsa-miR-132-3p
- hsa-miR-518c-3p
- hsa-let-7b-3p
- hsa-miR-574-3p
- hsa-miR-29b-3p
- hsa-miR-19b-3p
- hsa-miR-206
- hsa-miR-153-3p
- hsa-miR-1181
- hsa-miR-27a-3p
- hsa-miR-1471
- hsa-miR-181a-5p
- hsa-miR-19a-3p
- hsa-miR-9-3p
- hsa-miR-101-3p
- hsa-miR-22-3p
- hsa-miR-223-3p
- hsa-miR-152-3p
- hsa-miR-452-5p
- hsa-miR-199a-5p
- hsa-miR-15a-5p
- hsa-miR-218-5p
- hsa-miR-339-3p
- hsa-miR-204-5p
- hsa-miR-210-3p
- hsa-miR-4467
- hsa-miR-582-5p
- hsa-miR-130a-3p
- hsa-miR-31-5p
- hsa-miR-765
- hsa-miR-199a-3p
- hsa-miR-943
- hsa-miR-29c-3p
- hsa-miR-205-5p
- hsa-miR-155-5p
- hsa-miR-6825-5p
- hsa-miR-301a-3p
- hsa-miR-222-3p
- hsa-miR-34b-5p
- hsa-miR-133b
- hsa-miR-185-5p
- hsa-miR-146a-5p
- hsa-miR-138-5p
- hsa-miR-497-5p
- hsa-miR-126-5p
- hsa-miR-29a-3p
- hsa-miR-221-3p
